Organism: Mus musculus
Source: MSigDB 2026.2.Mm, Mammalian Phenotype Ontology

Members (25):
Adamts10, Adamts17, Bgn, Bub1b, Cbs, Col5a1, Col5a2, Cyp7a1, Dcn, Dpt, Edaradd, Efemp2, Fgfr2, Lmna, Ltbp4, Naxd, Pnn, Raf1, Rgn, Scg5, Ten1, Trp53, Twist2, Zdhhc13, Zfp469

Gene list: MP_THIN_DERMAL_LAYER
reduced thickness of the dermis
Exact source: MP:0001244
